# Neural stem cell, Tooth

Organism: Homo sapiens
Source: CellMarker 2.0
Tissue: Tooth
Condition: normal

Marker genes (2):
- NGFR (nerve growth factor receptor): reported as CD271; experiment (PMID 23871383)
- Nestin: experiment (PMID 23871383)

Cell Ontology: CL:0000047
Papers: Comparative characterization of STRO-1(neg)/CD146(pos) and STRO-1(pos)/CD146(pos) apical papilla stem cells enriched with flow cytometry. Archives of oral biology 2013 (PMID 23871383)
